Gene set: HCK human kinase ARCHS4 coexpression
Species: Homo sapiens
Database: Enrichr library ARCHS4 Kinases Coexp
Set type: genes whose expression correlates most with the named gene across public RNA-seq samples
Resource: http://amp.pharm.mssm.edu/archs4

Genes (299):
ABCA7 ABTB1 AC018755.18 ACSL1 ADAM8 ADCY7 ADGRE1 ADGRE2 ADGRE3 ADGRE5 ADGRG3 AKNA ALOX5 AOAH AP5B1 APBB1IP APOBEC3A AQP9 ARAP1 ARHGAP25 ARHGAP27 ARHGAP30 ARHGAP4 ARHGAP45 ARHGAP9
ARHGEF1 ARRB2 ATG16L2 BCL3 BCL6 BST1 C19orf38 C3AR1 C5AR1 CASP1 CCDC88B CCR1 CCR3 CD14 CD300LB CD4 CD53 CDC42SE1 CEACAM3 CEACAM4 CEBPB CFP CHST15 CLEC12A CLEC4D
CLEC4E CLEC7A CORO1A COTL1 CPPED1 CSF2RB CSF3R CSK CTDSP1 CTSS CXCR1 CXCR2 CYBA CYBB CYBC1 CYTH4 DEF6 DENND3 DOK3 DPEP2 DYSF EFHD2 EHBP1L1 EMILIN2 EVI2B
FAM157A FCER1G FCGR2B FCGR2C FCGR3A FCGR3B FCGRT FCN1 FERMT3 FFAR2 FGD3 FGL2 FGR FKBP8 FLOT2 FMNL1 FPR1 FPR2 FRAT1 FRAT2 GBP2 GCA GIMAP8 GLIPR2 GLT1D1
GMIP GNAI2 GPBAR1 GPR84 GPSM3 GRB2 GRK2 GRK6 HCAR2 HCG27 HCLS1 HK3 HLA-A HLA-B HLA-C HLA-E HRH2 ICAM3 IFI30 IFITM2 IFNGR2 IGSF6 IL10RA IL17RA IL1R2
IL6R IMPDH1 ITGAM ITGAX ITGB2 ITM2B JAML KCNE3 KCNQ1 KDM6B LAPTM5 LCP1 LCP2 LFNG LGALS9 LILRA1 LILRA2 LILRA3 LILRA5 LILRA6 LILRB1 LILRB2 LILRB3 LIMK2 LITAF
LLNLF-173C4.2 LRCH4 LRP10 LRRC25 LSP1 LST1 LYN MAN2B1 MAP3K3 MBOAT7 MEFV MGAT1 MMP25 MNDA MOB3A MPEG1 MSRB1 MX2 MXD1 MYD88 MYO1F MYO1G MYO9B NADK NBEAL2
NCF1 NCF1B NCF1C NCF2 NCF4 NFAM1 NIBAN1 NINJ1 NLRC4 NLRP12 NOD2 NPL OGFR OR52K3P OSCAR P2RY13 PARVG PIK3AP1 PIK3CD PIK3R5 PILRA PLBD1 PLCB2 PLEKHO1 PLEKHO2
PLXNC1 PPM1M PPP1R18 PREX1 PRKCD PROK2 PSTPIP1 PTAFR PTPN6 PTPRJ R3HDM4 RARA RASGRP4 RASSF2 RASSF5 RELT RGS14 RGS19 RHOG RIN3 RIPOR2 RNASET2 RNF149 RNF166 RNF19B
RNPEPL1 RP11-206L10.2 RP11-34P13.15 RP4-669L17.8 RPS6KA1 S100A9 S1PR4 SAP25 SBNO2 SECTM1 SELPLG SEMA4A SH3BP1 SH3BP2 SHKBP1 SIGLEC10 SIGLEC14 SIGLEC5 SIGLEC9 SIPA1 SIRPA SIRPB1 SIRPB2 SLC11A1 SLC12A9
SLC15A3 SLC31A2 SLC43A2 SLC46A2 SLC6A6 SMAP2 SNX20 SSH2 STAT6 STK40 STX11 STXBP2 TAP1 TBXAS1 TCIRG1 TFEB TGFB1 THEMIS2 TLR1 TLR2 TLR4 TLR6 TLR8 TNFAIP2 TNFRSF10C
TNFRSF14 TNFRSF1A TNFRSF1B TNFSF13 TNIP1 TRAPPC14 TREM1 TXNIP TYK2 TYMP TYROBP UNC13D VASP VAV1 VNN2 VSIR WAS WIPF1 XPO6 YPEL3 ZBTB7B ZDHHC18 ZNF467 ZYX
